5-hydroxymethyl-dUMP N-hydrolase activity
Rattus norvegicus, Gene Ontology annotations

Catalysis of the reaction: 5-hydroxymethyl-dUMP + H2O = 2-deoxy-D-ribose 5-phosphate + 5-hydroxymethyluracil.

Identifier: GO:0070694
Parent terms: is a hydrolase activity, hydrolyzing N-glycosyl compounds
Aspect: molecular function
Evidence codes: IBA biological aspect of ancestor; IDA direct assay; IEA electronic annotation; ISO sequence orthology; ISS sequence or structural similarity

Genes annotated directly (2):
- Dnph1 (2'-deoxynucleoside 5'-phosphate N-hydrolase 1): enables, IDA PMID:17234634; IEA; ISS (has input 5-hydroxymethyluridine-2'-deoxy-5'-phosphate(2-); has output 2-deoxy-D-ribofuranose 5-phosphate(2-); has output 5-hydroxymethyluracil); ISS; 2 more
- Dctd (dCMP deaminase): enables, ISS (has input 5-hydroxymethyldeoxycytidylate(2-); has output 5-hydroxymethyluridine-2'-deoxy-5'-phosphate(2-)); ISO
